Disease: calvarial doughnut lesions with bone fragility
Species: Rattus norvegicus
Database: Alliance of Genome Resources disease annotations
Description: An osteochondrodysplasia that is characterized by low bone mineral density, multiple spinal and peripheral fractures beginning in childhood, and sclerotic doughnut-shaped lesions in the cranial bones.
Identifier: DOID:0080721
Synonyms: calvarial doughnut lesions-bone fragility syndrome; calvarial doughnut lesions with bone fragility with or without spondylometaphyseal dysplasia; CDL; familial doughnut lesions of skull
Parent terms: is a osteochondrodysplasia
Evidence codes: IEA electronic annotation

Associated genes (1):
- Sgms2 (sphingomyelin synthase 2): implicated via orthology, IEA based on SGMS2 (Hsa), sgms2a (Dre), sgms2b (Dre)
